adult metathoracic segment
Drosophila melanogaster, FlyBase phenotype annotations (phenotypic class, or the anatomical structure affected)

Any metathoracic segment of the adult.

Identifier: FBbt:00003022
Synonyms: metathorax; t3; thoracic segment 3
Parent terms: is a metathoracic segment; is a adult thoracic segment
Child terms with annotated genes: adult metathoracic leg nerve (1); adult metathoracic sensillum (23); adult external metathorax (12); metathoracic leg (67); haltere (59); adult metathoracic segment anterior compartment (2); adult metathoracic segment posterior compartment (1)

Genes whose perturbation gives this phenotype (6):
- Ubx (Ultrabithorax): Ubx<Cbx-1> PMID:3124114; Ubx<abx-2> PMID:4028162; Ubx<abx-1> PMID:8099046; 8 more
- hb (hunchback): hb<D1> PMID:4028162
- vg (vestigial): vg<W>
- E(z) (Enhancer of zeste): E(z)<Trm> PMID:11729158
- Abd-B (Abdominal B): Abd-B<M8> PMID:1911392
- ftz (fushi tarazu): ftz<Ual2> (anterior) PMID:2876778; ftz<Ual3> (anterior) PMID:2876778; ftz<Ual1> (anterior) PMID:2876778

Further genes annotated to more specific terms (117):
- Pka-R2 (Protein kinase, cAMP-dependent, regulatory subunit type 2)
- dsh (dishevelled)
- sc (scute)
- Hsp83 (Heat shock protein 83)
- Gug (Grunge)
- l(2)05271b
- Mhc (Myosin heavy chain)
- trol (terribly reduced optic lobes)
- N (Notch)
- hry (hairy)
- vlc (vulcan)
- ctp (cut up)
- tsh (teashirt)
- sxc (super sex combs)
- gbb (glass bottom boat)
- Su(H) (Suppressor of Hairless)
- pum (pumilio)
- ap (apterous)
- wg (wingless)
- Dipr (Distal into proximal)
- D (Dichaete)
- brm (brahma)
- abd-A (abdominal A)
- sna (snail)
- betaTub60D (beta-Tubulin at 60D)
- mwg (micro-wing)
- slmb (supernumerary limbs)
- app (approximated)
- heca (headcase)
- Polr2I (RNA polymerase II subunit I)
- sbr (small bristles)
- dpp (decapentaplegic)
- tup (tailup)
- Pc (Polycomb)
- RasGAP1 (Ras GTPase activating protein 1)
- MED31 (Mediator complex subunit 31)
- stg (string)
- sno (strawberry notch)
- upd3 (unpaired 3)
- l(2)k10209 (lethal (2) k10209)
- Polr2B (RNA polymerase II subunit B)
- uex (unextended)
- Polr2A (RNA polymerase II subunit A)
- sav (salvador)
- Drak (Death-associated protein kinase related)
- mir-8 (mir-8 stem loop)
- emc (extra macrochaetae)
- cos (costa)
- E-3a (Enhancer on chromosome 3-complementation group a)
- bab1 (bric a brac 1)
- pcm (pacman)
- ex (expanded)
- MED19 (Mediator complex subunit 19)
- kuz (kuzbanian)
- wiser (wings scalloped-eyes rough)
- Scr (Sex combs reduced)
- mfs(3)G (male female sterile G)
- AsnRS (Asparaginyl-tRNA synthetase)
- crm (cramped)
- mys (myospheroid)
- pho (pleiohomeotic)
- hh (hedgehog)
- exd (extradenticle)
- Vang (Van Gogh)
- Utx (Utx histone demethylase)
- ss (spineless)
- Psc (Posterior sex combs)
- nub (nubbin)
- hyd (hyperplastic discs)
- rk (rickets)
- mirr (mirror)
- klu (klumpfuss)
- crol (crooked legs)
- amos (absent MD neurons and olfactory sensilla)
- Smr (Smrter)
- trx (trithorax)
- DCTN1-p150 (Dynactin 1, p150 subunit)
- en (engrailed)
- ash2 (absent, small, or homeotic discs 2)
- thl (thick legs)
- dachs (dachs)
- br (broad)
- gcm (glial cells missing)
- sca (scabrous)
- Antp (Antennapedia)
- Asx (Additional sex combs)
- dac (dachshund)
- HnRNP-K (Heterogeneous nuclear ribonucleoprotein K)
- ttr (tetrapter)
- mxc (multi sex combs)
- ph-p (polyhomeotic proximal)
- hth (homothorax)
- crc (cryptocephal)
- yki (yorkie)
- pb (proboscipedia)
- Dll (Distal-less)
- ph-d (polyhomeotic distal)
- Pcl (Polycomblike)
- hl (halteroptera)
- esc (extra sexcombs)
- pic (piccolo)
- y (yellow)
- kis (kismet)
- hpo (hippo)
- elA (elbow A)
- Dsp1 (Dorsal switch protein 1)
- Poxn (Pox neuro)
- 18w (18 wheeler)
- Ir25a (Ionotropic receptor 25a)
- Cyp18a1 (Cytochrome P450 18a1)
- Pka-C1 (Protein kinase, cAMP-dependent, catalytic subunit 1)
- ash1 (absent, small, or homeotic discs 1)
- l(2)gd1 (lethal (2) giant discs 1)
- mor (moira)
- pubescent (pubescent)
- rn (rotund)
- sd (scalloped)
